# Red_bone_marrow

Organism: Homo sapiens
Source: Enrichr library Jensen TISSUES
Set type: genes or proteins expressed in a tissue or cell type
Resource: http://tissues.jensenlab.org/

Genes (9):
- AMD1 (adenosylmethionine decarboxylase 1)
- GNB1L (G protein subunit beta 1 like)
- MCIDAS (multiciliate differentiation and DNA synthesis associated cell cycle protein)
- MLKL (mixed lineage kinase domain like pseudokinase)
- PBK (PDZ binding kinase)
- RAP1B (RAP1B, member of RAS oncogene family)
- SGF29 (SAGA complex associated factor 29)
- SLC25A13 (solute carrier family 25 member 13)
- THOC2 (THO complex subunit 2)
